# MDAPCA2B

Organism: Homo sapiens
Source: Harmonizome dataset CCLE Cell Line Gene Mutation Profiles
Set type: cell line
Association: gene-cell line associations by mutation of gene in cell line
Measurement: gene mutation by hybrid capture sequencing

Cell line, established from a metastasis of 63 year old Black male with androgen-independent adenocarcinoma of the prostate. (BRENDA Tissue and Enzyme Source Ontology, BTO_0005050)

Genes (274):
NYNRIN FLT4 DST TNFRSF11B MAP3K4 EPHA4 RIPK4 ZNF423 YWHAQ DAPK1 TCF12 CLPTM1 CYSLTR2 NPAP1 TRIO CIT PSIP1 WDHD1 PRKACA WLS PAK1 SOX2 TIE1 MOK THBS3
CHD1 AR ROCK1 NPR1 MAML3 PI4KA TTBK1 CASP7 TSC2 PLK3 FLI1 MLLT3 FLNA TNIK AURKC ABCA3 CSMD3 FLNB POMK PIK3CD STK31 AFDN ADHFE1 CSNK1E RIPK1
SERPINA12 CDKL5 ATP13A5 MAP3K21 COQ8A PHF3 PMAIP1 RPS6KA2 FLNC TP63 NOTCH1 ETV1 TSC1 CHL1 AIFM3 TNK2 STAT5B CDC42BPB BLM NSD2 NUP214 SPEN STAT6 FOXP1 UNC79
PKHD1 AKAP9 TFDP1 SLC6A8 PRDM16 HMMR GRK6 CREB3L2 DDIT3 FANCE ITGA7 RAD21 SRF RPL22 PTPRT NF1 OBSCN MALT1 PPP3CA KIAA1549 GRIA3 TBCK TOP2B RIF1 PRKCI
PRKD3 MYO3A AAK1 MLKL ADAM29 BICRA NSD3 RHOA FMN2 TTK ILK PREX2 PTPN1 REM1 OMD SPEG PGR PALB2 USP6 BRD2 BAX ACVR2A KLK7 KTN1 DDR1
CEP43 CLTCL1 NCOA3 MSH3 PSKH2 SGK2 RPS6KA5 CYP1A2 KDM5A F12 NR1H2 RANBP17 SLC22A3 HGF KMT2A PTEN TGFBR2 WNK2 FNBP1 RAPGEF2 PTPRC PIK3C2A AKAP12 MAP3K14 TRAF6
TNKS2 TET1 TNFRSF10B KMT2C DDX1 TG DBN1 TSSK6 PPARGC1A PSEN2 LRP1B ABL2 GADD45A CDKL2 MINK1 PAX3 NEK9 UBE3B MAPKAPK3 DLC1 ADARB2 MYH1 MAP3K1 CIC ERLIN2
RIPK3 DAPK2 BCL9 TSSK4 MUTYH DAXX ARNT COL3A1 ADGRG4 ERBB4 PIK3C2G UBR5 ROBO2 NACA ROR2 SLC22A15 NOTCH3 ADAM28 RECQL4 FN1 TLX1 RASGRF2 BMPR2 TP53BP1 TOP2A
JARID2 PAK5 PIK3R1 TMPRSS2 MAX ITPR2 TLN1 IRAK1 ACVRL1 ARHGEF12 TPM3 PRKDC ADAM17 ZBTB16 LZTR1 GTSE1 CDK8 MAPK15 MYLK PRKCA MAP3K11 STAT5A TTN TNRC6B CASP1
WNT1 PEAK1 ZAP70 BCR NUMA1 INSRR ARHGAP29 HERC2 EDN1 VEGFA HAPLN1 RGL2 SIK3 MYH11 FANCG TFG HIP1 ACSL6 CDK9 PDE4DIP CAMK1D SORL1 EPHB6 LATS2 CCR6
ERCC6 STK36 JAK1 MECOM GCK CHD5 CCNE1 RBPJ OLFM4 ASPH MAPKBP1 CNTN6 EPHA8 MAP3K7 DCLK3 PRP4K NLRP3 NEK5 NCAM1 NFIA TAB1 VEGFC MAST4 VPS13B
